# tetraamelia syndrome 1

Organism: Homo sapiens
Source: Rat Genome Database disease ontology annotations
Evidence codes: EXP inferred from experiment; IAGP association of genotype and phenotype

A tetraamelia syndrome characterized by complete limb agenesis without defects of scapulae or clavicles that has material basis in homozygous or compound heterozygous mutation in WNT3 on chromosome 17q21.31-q21.32.

Genes annotated directly (1):
- WNT3 (Wnt family member 3): EXP from CTD; IAGP from OMIM

Identifier: DOID:0112192
Synonyms: TETAMS1; Tetra-Amelia Autosomal Recessive; Tetraamelia, Autosomal Recessive; tetra-amelia syndrome 1; tetraamelia syndrome, autosomal recessive; WNT3-RELATED CONDITION
Parent terms: is a autosomal recessive disease; is a tetraamelia syndrome
